# mmu-miR-22-3p

Organism: Mus musculus
Source: RegNetwork

Targets (528):
2410017I17Rik, 4631405J19Rik, 4930523C07Rik, 4933409K07Rik, 4933430I17Rik, A930018P22Rik, Abcc1, Adam11, Adamts1, Adora2b, Adra1b, Agbl5, Agtpbp1, Akt3, Amot, Ankfy1, Ankrd13a, Ankrd13b, Ankrd52, Ankrd6, Anks3, Anp32b, Ap2a1, Ap3b1, Apcdd1,
Aqp9, Arap3, Arfip2, Arhgap29, Arhgap33os, Arhgef12, Arid2, Arid3b, Arid5a, Arpc5, Arrb1, Asprv1, Ass1, Atg101, Atg2b, Atp2b2, Atp8a1, Atrnl1, Baiap2, Banf2, Bap1, Barhl1, Batf3, Bcl9l, Bin1,
Bnc2, Brpf3, Brsk2, Brwd3, Btbd10, Btbd3, Btg1, C1qtnf6, Ca7, Cadm3, Calcr, Calm3, Camk2n1, Cap1, Caprin1, Carmil1, Cav3, Ccdc120, Ccdc30, Ccdc47, Ccdc80, Ccn1, Ccnj, Cd207, Cd274,
Cd55b, Cd82, Cdc25c, Cdc6, Cdca7, Cdkn1a, Cecr2, Cenpv, Cfap263, Cfap58, Chd9, Chga, Cib4, Cldn25, Clic4, Clint1, Cltb, Clybl, Cmbl, Cnga2, Cnksr2, Cntln, Cops7b, Coro6, Cpeb1,
Creb1, Crhr2, Cryl1, Csf1r, Ctif, Cul2, Cxcl12, Cxcl3, Cyhr1, Cyp39a1, Cyrib, Cyth3, D5Ertd579e, D930048N14Rik, Dad1, Dbx1, Dctn3, Ddit4, Depdc5, Deup1, Dgki, Dnah6, Dnaja3, Dnajb5, Dnajc7,
Dnm3, Dnmt3a, Dpf2, Dpm2, Dpp10, Dpp4, Dpt, Dpy30, Dtna, Duox2, Dusp10, Dusp14, Dusp16, Echs1, Edc3, Edn2, Eeig1, Efcab5, Efna1, Eftud2, Eif2b5, Eif4ebp3, Ell, Elovl6, Emilin3,
Emx2, Ep300, Epb41l2, Epc1, Erbb3, Ercc8, Ern1, Esr1, Ets2, F5, Fam117a, Fam168b, Fam219b, Fam53c, Fbn2, Fbrs, Fbxl19, Fbxo45, Fbxo46, Fbxw22, Fbxw7, Fmnl2, Fnbp4, Fosl1, Foxp1,
Foxp3, Frat2, Fut9, Galnt16, Galnt3, Garre1, Gatm, Gm15127, Gm94, Gna13, Gnai1, Gnai3, Gnas, Gng12, Gosr2, Gpbp1, Gpr107, Grm5, H3f3b, Has3, Hdac6, Hdac8, Herpud2, Hey2, Hif1an,
Hmbox1, Hnrnph1, Hnrnpul2, Homer1, Hoxa13, Hoxa4, Hpcal4, Hrh1, Hsdl1, Hspa12a, Hspg2, Ibtk, Iffo2, Ikzf1, Ikzf4, Il13ra1, Il16, Il17rd, Impa1, Ip6k1, Isoc2b, Itgb3bp, Jarid2, Jcad, Kat5,
Kat6a, Kat6b, Katnbl1, Kcnc1, Kcne5, Kcnk10, Kdm3a, Kdm4c, Kdm6b, Khnyn, Kirrel3, Klf6, Klhdc3, Kprp, Krt17, Krt34, Krt4, Ktn1, Lamc1, Ldlrad3, Lgals1, Lima1, Limk1, Lin7c, Lingo2,
Lmbrd1, Lpp, Lrch1, Lrp8, Lrrc1, Lrrc39, Lrrc57, Lrrc73, Lrrn2, Ltbp2, Macrod2, Magi2, Map2k4, Map3k12, Map3k13, Mapk14, Marchf8, Mat2a, Max, Mecom, Mecp2, Med20, Meis2, Mex3a, Mgme1,
Micos13, Mipep, Mlec, Mphosph9, Mpped1, Mrps25, Msl2, Mterf4, Mtf1, Mtf2, Mthfd2, Mthfr, Muc1, Mvb12b, Mxd1, Mycl, Naa20, Nacc2, Nags, Nbr1, Ncdn, Ncmap, Ndel1, Ndufa8, Necap1,
Nek9, Neo1, Net1, Nfib, Nfya, Nhp2, Nkx2-1, Nkx6-2, Nlgn2, Npas3, Npnt, Nr3c1, Nras, Nsd3, Nsun7, Ntng1, Ntrk2, Nudt12os, Nudt4, Numa1, Nup188, Odf1, Ogn, Ola1, Ormdl2,
Ott, Otud4, Pacrg, Pald1, Papola, Pcdh15, Pcm1, Pdap1, Pdia6, Pdik1l, Pdp1, Pdrg1, Pdss1, Pdzd4, Pex12, Phf12, Phf13, Phf3, Phf8, Pik3cd, Pip4k2b, Plaat1, Plagl2, Plcxd3, Plekha6,
Plxnb1, Pnisr, Pogk, Ppargc1a, Ppm1g, Ppm1k, Ppp1r15b, Ppp2r5b, Ppp2r5c, Prcp, Prkar2a, Prl8a1, Prpf38a, Prrc2c, Prx, Pten, Ptgs1, Ptpn1, Ptpn14, Ptpn2, Ptpn9, R3hcc1l, Rab5b, Rab6b, Raly,
Rapgefl1, Rasl10b, Rbbp4, Rbm15, Rbm25, Rbms3, Rcc2, Rcor1, Rfxank, Rgp1, Rgs14, Rgs2, Rgs9bp, Ric8b, Rimbp2, Rnf38, Rnf44, Rock2, Rps3, Rsbn1, Runx1t1, Ryr1, Satb2, Scg3, Sdad1,
Sema3b, Semg1, Senp6, Sephs1, Serpinb7, Sgms1, Sik2, Sin3a, Sirt1, Ski, Slc16a2, Slc1a3, Slc22a7, Slc2a1, Slc2a8, Slc38a1, Slc39a14, Slc48a1, Slc6a1, Slc6a17, Slc9a1, Slc9a5, Slf2, Smap1, Smg7,
Smyd4, Snap91, Sncaip, Snrk, Snx30, Socs2, Sostdc1, Sp1, Spag11b, Spata16, Spink2, Spryd4, Spty2d1, Srbd1, Srf, Srsf10, Ssr2, Ssu2, Stag2, Stc1, Stk39, Stox2, Strbp, Stx4a, Sv2a,
Swt1, Syn2, Szrd1, Tac1, Tada1, Tagln, Tbc1d1, Tceanc2, Tcf7l2, Tet2, Tex48, Tfeb, Tgfbr1, Thap11, Thnsl1, Thra, Thy1, Tiam1, Tle1, Tlk2, Tmem132a, Tmem164, Tmem183a, Tmem33, Tmem50b,
Tmem9b, Tnks2, Tnrc6a, Tnrc6b, Tomm70a, Trank1, Trdn, Trib2, Trp53inp1, Trp63, Tspyl2, Ttc9, Ttyh3, Tub, Tuba4a, Tyro3, Ubald1, Ube2n, Ulk2, Unk, Usp6nl, Vcam1, Vezf1, Vps11, Vsnl1,
Vwa3b, Wasf1, Wdr1, Wdr33, Wdr45, Wdr82, Wdtc1, Wrnip1, Wwtr1, Xdh, Xtbd1, Yars1, Ywhaz, Zbtb24, Zbtb39, Zbtb43, Zcchc14, Zdhhc16, Zdhhc24, Zfp143, Zfp157, Zfp740, Zfp827, Zfp91, Zpr1,
Zrsr2, Zscan18, Zswim8
